Organism: Bos taurus
Source: Gene Ontology annotations
Aspect: biological process
Further genes annotated only to more specific terms: 375
Evidence codes: IBA biological aspect of ancestor; IDA direct assay; IEA electronic annotation; ISA sequence alignment; ISS sequence or structural similarity

Genes annotated directly (10):
- AAK1 (AP2 associated kinase 1): involved in, ISS; IEA
- ADCYAP1 (adenylate cyclase activating polypeptide 1): involved in, IDA PMID:9603988; IEA; IBA
- FKBP1A (FKBP prolyl isomerase 1A): involved in, ISA PMID:11341768
- GHRH (growth hormone releasing hormone): involved in, IEA; IBA
- LOC516599 (tripartite motif-containing protein 5): involved in, IBA
- PLEKHM2 (pleckstrin homology and RUN domain containing M2): involved in, IBA; IEA
- SFN (stratifin): involved in, ISS; IEA
- TMEM231 (transmembrane protein 231): involved in, IBA
- TRIM5 (tripartite motif containing 5): involved in, IBA
- VIP (vasoactive intestinal peptide): involved in, IDA PMID:9603988; IBA; IEA

Genes annotated directly: involved in, IEA (20):
- CASP3 (caspase 3)
- MAP2 (microtubule associated protein 2)
- TPR (translocated promoter region, nuclear basket protein)
- MMD2 (monocyte to macrophage differentiation associated 2)
- NKX3-1 (NK3 homeobox 1)
- VPS4A (vacuolar protein sorting 4 homolog A)
- TRIM17 (tripartite motif containing 17)
- PPM1F (protein phosphatase, Mg2+/Mn2+ dependent 1F)
- RAB23 (RAB23, member RAS oncogene family)
- GSK3B (glycogen synthase kinase 3 beta)
- DVL1 (dishevelled segment polarity protein 1)
- TRIM46 (tripartite motif containing 46)
- STX10 (syntaxin 10)
- CEP120 (centrosomal protein 120)
- MMD (monocyte to macrophage differentiation associated)
- PTCH1 (patched 1)
- PICALM (phosphatidylinositol binding clathrin assembly protein)
- SWAP70 (switching B cell complex subunit SWAP70)
- CSNK1G3 (casein kinase 1 gamma 3)
- DSP (desmoplakin)

Genes annotated directly: involved in, ISS (5):
KRT5 NLRP5 OOEP RACK1 YWHAG

GO term: regulation of protein localization
Any process that modulates the frequency, rate or extent of any process in which a protein is transported to, or maintained in, a specific location.
Identifier: GO:0032880
Synonyms: regulation of cellular protein localisation; regulation of cellular protein localization; regulation of protein localisation
Parent terms: is a regulation of localization
Regulates: regulates intracellular protein localization
Child terms with annotated genes: regulation of establishment of protein localization (213); regulation of protein localization to lysosome (3); regulation of protein localization to cell-cell junction (3); regulation of protein localization to nucleus (64); regulation of protein localization to synapse (13); regulation of protein localization to microtubule (5); regulation of protein localization to cilium (9); regulation of protein localization to mitochondrion (8); negative regulation of protein localization (108); positive regulation of protein localization (207); regulation of protein localization to cell periphery (87); regulation of protein localization to centrosome (8); regulation of protein localization to chromosome, telomeric region (2); regulation of protein localization to phagocytic vesicle (1); regulation of protein localization to membrane (91); regulation of protein localization to endoplasmic reticulum (3); regulation of protein localization to chromatin (9); regulation of protein localization to endosome (11); regulation of protein localization to cell leading edge (2); regulation of protein localization to cell surface (15)
